Cell type: Natural killer CD8+ T cell, Skin, Head And Neck Squamous Cell Carcinoma
Species: Homo sapiens
Database: CellMarker 2.0
Papers: PD-L1 and ICOSL discriminate human Secretory and Helper dendritic cells in cancer, allergy and autoimmunity. Nature communications 2022 (PMID 35418195)
Tissue: Skin
Condition: Head And Neck Squamous Cell Carcinoma

Marker genes (3):
- CD8A (CD8 subunit alpha): reported as CD8; experiment (PMID 35418195)
- KLRB1 (killer cell lectin like receptor B1): reported as CD161; experiment (PMID 35418195)
- CD3: experiment (PMID 35418195)
